Organism: Drosophila melanogaster
Source: FlyEnrichr library GO Molecular Function 2018
Set type: genes annotated to a Gene Ontology molecular function

Genes (9):
- Gyc76C (Guanylyl cyclase at 76C)
- otk (off-track)
- pbl (pebble)
- RhoGAPp190 (Rho GTPase activating protein p190)
- Sema1a (Semaphorin 1a)
- Sema1b (Semaphorin 1b)
- Sema2a (Semaphorin 2a)
- Sema2b (Semaphorin 2b)
- Sema5c (Semaphorin 5c)

Set: semaphorin receptor binding (GO:0030215)
